PMC2941458-pone.0012664.s015.xls-down Only ips-Unnamed 1
Homo sapiens, Enrichr library Rummagene signatures

Study: PMC2941458
Set type: gene sets mined from supplementary tables of open-access papers
Resource: https://rummagene.com/

Labelled down (44):
PRRX1, ITGA11, EBF1, SSTR1, TIMP3, RHOJ, PTGFR, MASP1, C1QTNF5, ISLR, CDC42EP5, IAH1, ANG, FBLN2, SAMD9L, FGF7, SMPD1, TTC3, OLFML1, EMP1, HOXA10, ASPH, MAP3K7CL, ALDH1L2, CRIM1,
PRSS12, AHNAK2, CFH, TBX2, CD302, MAP3K20, SERINC2, HOXD10, SEMA5A, MBNL1, HSPB7, GEM, CD99L2, MFRP, TAPBP, SSPN, ABI3BP, IRAG1, PARP9
